Organism: Homo sapiens
Source: Harmonizome dataset Phosphosite Textmining Biological Term Annotations
Set type: biological term
Association: protein-biological term associations by occurrence of biological term in abstracts of publications describing phosphosite on protein
Measurement: association by text-mining

Genes (52):
JUN, RABEP1, MAPK14, MBP, MYBPC3, WWTR1, PI4KB, RIN1, CERT1, ARFIP1, TLR5, CIB1, HSPB1, PRKCD, CTBP1, CTTN, RPS6KA1, PDLIM4, AKT1, SRC, CACNA1C, SSH1, TFAP2A, HDAC7, TLR4,
RTKN, HDAC5, MAPK1, OSBP, AKAP13, KDR, PLN, CRKL, PRKD3, CREB1, MARK2, PIP4K2A, MARK3, SPHK2, PRKD2, DLC1, PTRH2, MARCKS, TP53, ATP7B, PTK2B, PRKD1, MAP4K1, KIDINS220, MAPK3,
CTNNB1, TNNI3

Set: pkd
